GO term: histone H3K14 deacetylase activity, NAD-dependent
Species: Gallus gallus
Database: Gene Ontology annotations
Description: Catalysis of the reaction: histone H3 N6-acetyl-L-lysine (position 14) + NAD+ + H2O = histone H3 L-lysine (position 14) + 2''-O-acetyl-ADP-D-ribose + nicotinamide. This reaction transfers an acetyl group attached to a lysine residue in H3K14 to NAD, producing nicotinamide.
Identifier: GO:0032041
Synonyms: NAD-dependent histone deacetylase activity (H3-K14 specific); NAD-dependent histone H3-K14 deacetylase activity; NAD-dependent histone H3K14 deacetylase activity
Parent terms: is a histone deacetylase activity, NAD-dependent; is a histone H3K deacetylase activity
Aspect: molecular function
Evidence codes: IBA biological aspect of ancestor; IEA electronic annotation

Genes annotated directly (1):
- SIRT1 (sirtuin 1): enables, IBA; IEA
